Organism: Homo sapiens
Source: Gene Ontology annotations
Aspect: cellular component
Evidence codes: IBA biological aspect of ancestor

Genes annotated directly (1):
- BLOC1S6 (biogenesis of lysosomal organelles complex 1 subunit 6): is active in, IBA

GO term: postsynapse of neuromuscular junction
The postsynapse of a neuromuscular junction. In vertebrate muscles this includes the motor end-plate, consisting of postjunctional folds of the sarcolemma.
Identifier: GO:0098975
Parent terms: is a postsynapse; part of neuromuscular junction
